Organism: Canis lupus familiaris
Source: Gene Ontology annotations
Aspect: biological process
Evidence codes: IBA biological aspect of ancestor; IEA electronic annotation

Genes annotated directly (4):
- CADM4 (cell adhesion molecule 4): involved in, IBA; IEA
- VIL1 (villin 1): involved in, IEA
- SRSF6 (serine and arginine rich splicing factor 6): involved in, IEA
- TNFRSF12A (TNF receptor superfamily member 12A): involved in, IEA

Further genes annotated to more specific terms (74):
ABHD17A, ADAMTS18, ADRA2A, ADTRP, AJAP1, ALOX12, ALOX5, ANGPTL6, ANXA1, APOE, APOH, ARFGEF1, CASK, CAV1, CCN4, CD109, CD36, CD9, CLDN1, CLDN3, CPB2, DMTN, DSC2, DUOX1, EMILIN2,
ENPP4, EPHB2, F12, F2, F2R, F2RL1, FERMT1, FERMT2, FGA, FGB, FGG, FGL1, FGL2, FOXA2, FOXC2, HBEGF, HPSE, HRAS, HRG, KNG1, LOC119878767, MMRN1, MTOR, MYLK, NFE2L2,
OCLN, OPN5, PDGFB, PDGFRA, PHLDB2, PLAU, PLG, PRDX2, PRKCD, PRKCE, PROC, PTEN, RREB1, SERPINC1, SERPINE1, SERPINF2, SH2B3, ST3GAL4, THBD, THBS1, TMX1, TNF, VTN, XBP1

GO term: regulation of wound healing
Any process that modulates the rate, frequency, or extent of the series of events that restore integrity to a damaged tissue, following an injury.
Identifier: GO:0061041
Parent terms: is a regulation of response to wounding
Regulates: regulates wound healing
Child terms with annotated genes: regulation of blood coagulation (44); regulation of vascular wound healing (5); negative regulation of wound healing (37); positive regulation of wound healing (36); regulation of wound healing, spreading of epidermal cells (6)
